GO term: embryonic heart tube morphogenesis
Species: Macaca mulatta
Database: Gene Ontology annotations
Description: The process in which the anatomical structures of the embryonic heart tube are generated and organized. The embryonic heart tube is an epithelial tube that will give rise to the mature heart.
Identifier: GO:0003143
Parent terms: is a embryonic morphogenesis; is a epithelial tube morphogenesis; part of heart morphogenesis; part of embryonic heart tube development; part of embryonic organ morphogenesis
Child terms with annotated genes: heart looping (23)
Aspect: biological process
Evidence codes: IEA electronic annotation

Genes annotated directly: involved in, IEA (7):
TBX20, HES1, SOX17, MESP1, MEGF8, ACVR1, RYR2

Further genes annotated to more specific terms (21):
- APLNR (apelin receptor)
- ASB2 (ankyrin repeat and SOCS box containing 2)
- CCDC39 (coiled-coil domain 39 molecular ruler complex subunit)
- DLL1 (delta like canonical Notch ligand 1)
- DNAAF1 (dynein axonemal assembly factor 1)
- DNAAF19 (dynein axonemal assembly factor 19)
- DVL1 (dishevelled segment polarity protein 1)
- DVL2 (dishevelled segment polarity protein 2)
- ENG (endoglin)
- FOLR1 (folate receptor alpha)
- FOXH1 (forkhead box H1)
- GATA4 (GATA binding protein 4)
- IHH (Indian hedgehog signaling molecule)
- NOTCH1 (notch receptor 1)
- NOTCH2 (notch receptor 2)
- NPHP3 (nephrocystin 3)
- PKD2 (polycystin 2, transient receptor potential cation channel)
- SMO (smoothened, frizzled class receptor)
- TGFBR2 (transforming growth factor beta receptor 2)
- VANGL2 (VANGL planar cell polarity protein 2)
- ZIC3 (Zic family member 3)
